Organism: Homo sapiens
Source: Harmonizome dataset HMDB Metabolites of Enzymes
Set type: metabolite
Association: protein-metabolite associations by manual literature curation
Measurement: association by literature curation

Genes (30):
- APOC2 (apolipoprotein C2)
- CEL (carboxyl ester lipase)
- CES1 (carboxylesterase 1)
- CPT1A (carnitine palmitoyltransferase 1A)
- CPT1B (carnitine palmitoyltransferase 1B)
- CPT2 (carnitine palmitoyltransferase 2)
- DGAT1 (diacylglycerol O-acyltransferase 1)
- DGAT2 (diacylglycerol O-acyltransferase 2)
- GPAT3 (glycerol-3-phosphate acyltransferase 3)
- LIPA (lipase A, lysosomal acid type)
- LIPC (lipase C, hepatic type)
- LIPE (lipase E, hormone sensitive type)
- LIPF (lipase F, gastric type)
- LIPG (lipase G, endothelial type)
- LPL (lipoprotein lipase)
- MGLL (monoglyceride lipase)
- MOGAT1 (monoacylglycerol O-acyltransferase 1)
- MOGAT2 (monoacylglycerol O-acyltransferase 2)
- MOGAT3 (monoacylglycerol O-acyltransferase 3)
- MTTP (microsomal triglyceride transfer protein)
- P4HB (prolyl 4-hydroxylase subunit beta)
- PLB1 (phospholipase B1)
- PLIN4 (perilipin 4)
- PNLIP (pancreatic lipase)
- PNLIPRP1 (pancreatic lipase related protein 1)
- PNLIPRP2 (pancreatic lipase related protein 2 (gene/pseudogene))
- PNLIPRP3 (pancreatic lipase related protein 3)
- PNPLA2 (patatin like domain 2, triacylglycerol lipase)
- PNPLA3 (patatin like domain 3, 1-acylglycerol-3-phosphate O-acyltransferase)
- PNPLA4 (patatin like domain 4, phospholipase and triacylglycerol lipase)

Gene list: TG(16:0/18:0/20:0)[iso6]
Link: http://www.hmdb.ca/metabolites/HMDB05366
